Compounds and their targets, DGIdb
Organism: Homo sapiens

NAPROXEN ETEMESIL: PTGS2 (inhibitor; ChEMBL, TdgClinicalTrial); PTGS1 (inhibitor; ChEMBL, TdgClinicalTrial)
SC-58125: PTGS2 (inhibitor; GuideToPharmacology)
COMPOUND 9 [KUMAR ET AL., 2019]: PTGS2 (inhibitor; GuideToPharmacology)
COMPOUND 10 [PMID: 34279934]: PTGS2 (inhibitor; GuideToPharmacology)
HR1405-01: PTGS2 (inhibitor; GuideToPharmacology)
PEPTIDE 30 [PMID: 27019010]: PTGS2 (inhibitor; GuideToPharmacology); PTGS1 (inhibitor; GuideToPharmacology)
COMPOUND 12A [PMID: 29031075]: PTGS2 (inhibitor; GuideToPharmacology); PTGS1 (inhibitor; GuideToPharmacology)
FK-881: PTGS2 (inhibitor; GuideToPharmacology); PTGS1 (inhibitor; GuideToPharmacology)
HYPOTENSIVE AGENT: PTH (NCI)
POTASSIUM CITRATE ANHYDROUS: PTH (NCI)
PAMIDRONATE DISODIUM: PTH (NCI); FDPS (inhibitor; ChEMBL)
IBANDRONATE: PTH (NCI); FDPS (inhibitor; GuideToPharmacology, TEND, TTD, TdgClinicalTrial)
IODINE I-131: PTH (NCI); TERT (CIViC)
KUR-111: PTH (TTD)
TERIPARATIDE: PTH (TTD); PTH1R (agonist; ChEMBL, GuideToPharmacology, TEND, TdgClinicalTrial); PTH2R (agonist; GuideToPharmacology)
TCMDC-123778: PTH1R (DTC)
GNF-PF-5576: PTH1R (DTC); ADRB2 (DTC)
768974: PTH1R (TdgClinicalTrial)
H-PTH 1-34: PTH1R (TdgClinicalTrial); PTH2R (TdgClinicalTrial)
TERIPARATIDE ACETATE: PTH1R (agonist; ChEMBL)
ABALOPARATIDE: PTH1R (agonist; ChEMBL, GuideToPharmacology, TTD); PTH2R (TTD)
PARATHYROID HORMONE: PTH1R (agonist; ChEMBL, TdgClinicalTrial); PTH2R (TdgClinicalTrial); CASR (FDA)
OSTABOLIN-C: PTH1R (agonist; ChEMBL, TdgClinicalTrial); PTH2R (TdgClinicalTrial); PTH (TTD)
[ALA1,12,AIB3,GLN10,HARG11,TRP14]PTH-(1-14)-NH2: PTH1R (agonist; GuideToPharmacology)
[ILE5]PTHRP-(1-36) (HUMAN): PTH1R (agonist; GuideToPharmacology)
PTHRP-(1-20)/TIP-(23-39) (HUMAN): PTH1R (agonist; GuideToPharmacology)
[ALA1,12,AIB3,GLN10,HARG11,TRP14,ARG19]PTH-(1-21)-NH2 (HUMAN): PTH1R (agonist; GuideToPharmacology)
[TYR34]PTH-(1-34) (HUMAN): PTH1R (agonist; GuideToPharmacology)
[ALA1,12,AIB3,GLN10,HARG11,TRP14,ARG19]PTH-(1-28)-NH2 (HUMAN): PTH1R (agonist; GuideToPharmacology)
[ALA1,12,AIB3,GLN10,HARG11,TRP14,ARG19]PTH-(1-34)-NH2: PTH1R (agonist; GuideToPharmacology)
[TYR36]-PTHRP-(1-36) AMIDE (HUMAN): PTH1R (agonist; GuideToPharmacology)
[TRP23,TYR36]PTHRP-(1-36)-NH2 (HUMAN): PTH1R (agonist; GuideToPharmacology); PTH2R (agonist; GuideToPharmacology)
[ILE5,TRP23]PTHRP-(3-36) (HUMAN): PTH1R (agonist; GuideToPharmacology); PTH2R (agonist; GuideToPharmacology)
[ILE5,TRP23]PTHRP-(4-36) (HUMAN): PTH1R (agonist; GuideToPharmacology); PTH2R (agonist; GuideToPharmacology)
[125I][NLE8,21,TYR34]PTH-(1-34)-NH2 (RAT): PTH1R (agonist; GuideToPharmacology); PTH2R (agonist; GuideToPharmacology)
[TRP23]PTHRP-(1-36) (HUMAN): PTH1R (agonist; GuideToPharmacology); PTH2R (agonist; GuideToPharmacology)
[HIS5]PTH-(1-34) (HUMAN): PTH1R (agonist; GuideToPharmacology); PTH2R (agonist; GuideToPharmacology)
PTHRP-(1-21)/PTH-(22-34) (HUMAN): PTH1R (agonist; GuideToPharmacology); PTH2R (inhibitor; GuideToPharmacology)
PCO-371: PTH1R (agonist; GuideToPharmacology, TTD)
TIP39-(3-39) (HUMAN/BOVINE): PTH1R (inhibitor; GuideToPharmacology)
